Organism: Homo sapiens
Source: Gene Ontology annotations
Aspect: cellular component
Evidence codes: IBA biological aspect of ancestor

Genes annotated directly (1):
- KMT5A (lysine methyltransferase 5A): is active in, IBA

GO term: polytene chromosome
A type of chromosome in a polyploid cell, formed when multiple copies of homologous chromosomes are aligned side by side to give a giant chromosome in which distinct chromosome bands are readily visible.
Identifier: GO:0005700
Parent terms: is a chromosome
